disease of metabolism
Homo sapiens, DISEASES (Jensen lab), experiments channel; confidence from 1 to 5

A disease that involves errors in metabolic processes of building or degradation of molecules.

Identifier: DOID:0014667
Synonyms: metabolic disease; metabolic diseases; thesaurismoses; thesaurismosis
Parent terms: is a Nutritional and Metabolic Diseases
Child terms with annotated genes: mineral metabolism disease (3); acquired metabolic disease (439); lipid metabolism disorder (302); inherited metabolic disorder (876); Proteostasis Deficiencies (38); Metabolic Bone Diseases (75); Malabsorption Syndromes (195); Metabolic Syndrome (381)
Further genes annotated only to more specific terms: 1185

Genes annotated directly: confidence 2, TIGA (12):
- APOA1 (apolipoprotein A1)
- APOA4 (apolipoprotein A4)
- APOA5 (apolipoprotein A5)
- APOC3 (apolipoprotein C3)
- BAZ1B (bromodomain adjacent to zinc finger domain 1B)
- BCL7B (BAF chromatin remodeling complex subunit BCL7B)
- BUD13 (BUD13 spliceosome associated protein)
- MLXIPL (MLX interacting protein like)
- SIK3 (SIK family kinase 3)
- TBL2 (transducin beta like 2)
- VPS37D (VPS37D subunit of ESCRT-I)
- ZPR1 (ZPR1 zinc finger)
